Set: palbociclib
Species: Homo sapiens
Database: Harmonizome dataset CTD Gene-Chemical Interactions
Link: http://ctdbase.org/detail.go?type=chem&acc=C500026
Set type: chemical
Association: gene-chemical associations by manual literature curation
Measurement: association by literature curation

Genes (48):
- AKT1 (AKT serine/threonine kinase 1)
- CASP3 (caspase 3)
- CASP7 (caspase 7)
- CCNA2 (cyclin A2)
- CCND1 (cyclin D1)
- CCND2 (cyclin D2)
- CCND3 (cyclin D3)
- CCNE1 (cyclin E1)
- CDH1 (cadherin 1)
- CDH2 (cadherin 2)
- CDK2 (cyclin dependent kinase 2)
- CDK4 (cyclin dependent kinase 4)
- CDK6 (cyclin dependent kinase 6)
- CDKN1A (cyclin dependent kinase inhibitor 1A)
- CDKN1B (cyclin dependent kinase inhibitor 1B)
- CDKN2A (cyclin dependent kinase inhibitor 2A)
- CDKN2B (cyclin dependent kinase inhibitor 2B)
- CDKN2C (cyclin dependent kinase inhibitor 2C)
- CTNNB1 (catenin beta 1)
- E2F1 (E2F transcription factor 1)
- E2F2 (E2F transcription factor 2)
- ELN (elastin)
- EZH2 (enhancer of zeste 2 polycomb repressive complex 2 subunit)
- FOXM1 (forkhead box M1)
- H2AX (H2A.X variant histone)
- IGF1R (insulin like growth factor 1 receptor)
- MCM7 (minichromosome maintenance complex component 7)
- MEF2D (myocyte enhancer factor 2D)
- MKI67 (marker of proliferation Ki-67)
- PARP1 (poly(ADP-ribose) polymerase 1)
- PCNA (proliferating cell nuclear antigen)
- PDGFB (platelet derived growth factor subunit B)
- RB1 (RB transcriptional corepressor 1)
- RBL1 (RB transcriptional corepressor like 1)
- RBL2 (RB transcriptional corepressor like 2)
- RNR2 (RNA, ribosomal 45S cluster 2)
- RPS6KB1 (ribosomal protein S6 kinase B1)
- SENP3 (SUMO specific peptidase 3)
- SHOX2 (SHOX homeobox 2)
- SNAI2 (snail family transcriptional repressor 2)
- SP1 (Sp1 transcription factor)
- TGFB1 (transforming growth factor beta 1)
- TK1 (thymidine kinase 1)
- TOP2A (DNA topoisomerase II alpha)
- TP53 (tumor protein p53)
- TYMS (thymidylate synthetase)
- VIM (vimentin)
- ZEB1 (zinc finger E-box binding homeobox 1)
